MAP kinase scaffold activity
Caenorhabditis elegans, Gene Ontology annotations

The binding activity of a molecule that functions as a physical support for the assembly of a multiprotein mitogen-activated protein kinase (MAPK) complex. Binds multiple kinases of the MAPKKK cascade, and also upstream signaling proteins, permitting those molecules to function in a coordinated way. Bringing together multiple enzymes and their substrates enables the signal to be transduced quickly and efficiently.

Identifier: GO:0005078
Synonyms: MAP-kinase scaffold protein activity
Parent terms: is a signaling adaptor activity; is a protein complex scaffold activity
Aspect: molecular function
Evidence codes: IBA biological aspect of ancestor; IDA direct assay; IEA electronic annotation

Genes annotated directly (2):
- cnk-1 (Connector enhancer of kinase suppressor of ras): enables, IBA
- unc-16 (JNK-interacting protein): enables, IDA (has input jnk-1) PMID:10393177; IEA; IBA
